Gene list: Hydroa vacciniforme
Species: Homo sapiens
Database: Enrichr library Rare Diseases AutoRIF Gene Lists
Set type: genes associated with a disease
Resource: https://amp.pharm.mssm.edu/geneshot/

Genes (27):
- ALAS2 (5'-aminolevulinate synthase 2)
- ALK (ALK receptor tyrosine kinase)
- C3 (complement C3)
- CAD (carbamoyl-phosphate synthetase 2, aspartate transcarbamylase, and dihydroorotase)
- CCR4 (C-C motif chemokine receptor 4)
- CD2 (CD2 molecule)
- CD4 (CD4 molecule)
- CD5 (CD5 molecule)
- CD68 (CD68 molecule)
- CD7 (CD7 molecule)
- CHIA (chitinase acidic)
- FECH (ferrochelatase)
- FH (fumarate hydratase)
- GATA2 (GATA binding protein 2)
- GNLY (granulysin)
- GZMB (granzyme B)
- ITCH (itchy E3 ubiquitin protein ligase)
- LAT (linker for activation of T cells)
- NCAM1 (neural cell adhesion molecule 1)
- NODAL (nodal growth differentiation factor)
- POR (cytochrome p450 oxidoreductase)
- RPL22 (ribosomal protein L22)
- SCT (secretin)
- STAT3 (signal transducer and activator of transcription 3)
- TIA1 (TIA1 cytotoxic granule associated RNA binding protein)
- TNF (tumor necrosis factor)
- ZAN (zonadhesin)
